Organism: Homo sapiens
Source: Harmonizome dataset DGIdb Drug Targets 2026
Set type: drug
Association: protein-drug associations by data aggregation and curation
Measurement: association by data aggregation

Genes (10):
GRIK2, GRIA2, CHRNA4, CHRNA7, GABRA1, GABRA4, GABRA6, GABRA3, GABRA5, GABRA2

Gene list: BUTABARBITAL
A barbiturate that has formula C10H16N2O3. (Chemical Entities of Biological Interest Ontology, CHEBI_3228)
Link: https://dgidb.org/results?searchType=drug&searchTerms=BUTABARBITAL
